positive regulation of translation
Canis lupus familiaris, Gene Ontology annotations

Any process that activates or increases the frequency, rate or extent of the chemical reactions and pathways resulting in the formation of proteins by the translation of mRNA or circRNA.

Identifier: GO:0045727
Synonyms: positive regulation of protein anabolism; positive regulation of protein biosynthesis; positive regulation of protein biosynthetic process; positive regulation of protein formation; positive regulation of protein synthesis; up regulation of protein biosynthetic process
Parent terms: is a regulation of translation; is a positive regulation of gene expression; is a positive regulation of protein metabolic process
Regulates: positively regulates translation
Child terms with annotated genes: positive regulation of translation in response to stress (3); positive regulation of translational elongation (4); positive regulation of translational termination (3); positive regulation of translational initiation (17); positive regulation of mitochondrial translation (10); positive regulation of cytoplasmic translation (10)
Aspect: biological process
Evidence codes: IBA biological aspect of ancestor; IEA electronic annotation; ISS sequence or structural similarity

Genes annotated directly (3):
- LOC608750 (60S ribosomal protein L5-like): involved in, IBA
- ERBB2 (erb-b2 receptor tyrosine kinase 2): involved in, ISS
- PRKDC (protein kinase, DNA-activated, catalytic subunit): involved in, ISS

Genes annotated directly: involved in, IEA (35):
PYM1, PINK1, AGO2, EEF2, PCIF1, LARP4, LARP4B, EIF2B5, PRMT1, PRR16, OGT, A0A8I3PUR5, CSDE1, MTOR, RPS4X, RPS6KB1, PLD1, HNRNPD, EIF4A3, METTL5, NIBAN1, CTIF, FXR1, NSUN5, FMR1,
UPF3B, TENT5B, METTL3, PAIP1, FXR2, BCL3, NAT10, MIF4GD, IL6, THBS1

Genes annotated directly: involved in, IBA; IEA (5):
GUF1, LARP1, LARP1B, SSB, UPF3A

Further genes annotated to more specific terms (37):
BOLL, CNBP, DAZL, DHX29, DHX36, DHX9, EIF2B1, EIF2B2, EIF4G1, EIF5A, EIF5A2, FASTKD3, HABP4, IGF2BP1, JMJD4, KHDRBS1, NCK1, NCK2, NFAT5, PIWIL2, PKP1, POLR2G, PPP1R15A, PRRC2A, RCC1L,
RMND1, RPUSD3, RPUSD4, SLC6A6, SMYD5, SYNCRIP, TACO1, TRMT10C, TRUB2, UHMK1, USP16, ZCCHC13
